Gene set: negative regulation of hydrogen peroxide-induced cell death
Species: Homo sapiens
Database: Harmonizome dataset GO Biological Process Annotations
Description: Any process that stops, prevents or reduces the frequency, rate or extent of hydrogen peroxide-induced cell death. (Gene Ontology, GO_1903206)
Link: http://amigo.geneontology.org/amigo/term/GO:1903206
Set type: biological process
Association: gene-biological process associations from curated gene annotations
Measurement: association by literature curation

Genes (11):
- GPR37 (G protein-coupled receptor 37)
- GPR37L1 (G protein-coupled receptor 37 like 1)
- HGF (hepatocyte growth factor)
- LRRK2 (leucine rich repeat kinase 2)
- MET (MET proto-oncogene, receptor tyrosine kinase)
- NFE2L2 (NFE2 like bZIP transcription factor 2)
- PARK7 (Parkinsonism associated deglycase)
- PINK1 (PTEN induced kinase 1)
- PYCR1 (pyrroline-5-carboxylate reductase 1)
- RACK1 (receptor for activated C kinase 1)
- TXN (thioredoxin)
